cefadroxil
Homo sapiens, Probes & Drugs

Targets (4):
- KMT2A (lysine methyltransferase 2A): biochemical pActivity 4.4
- FBXO3 (F-box protein 3): biochemical pActivity 4.85
- MAPT (microtubule associated protein tau): biochemical pActivity 4.65
- MEN1 (menin 1): biochemical pActivity 4.4
